# glycine biosynthesis

Organism: Homo sapiens
Source: Biocyc, Enrichment Map gene sets

Genes (2):
AGXT, AGXT2

Identifier: GLYSYN-ALA-PWY
